Organism: Homo sapiens
Source: Enrichr library Jensen DISEASES
Set type: genes associated with a disease
Resource: http://diseases.jensenlab.org/

Genes (9):
COMP, EXOC6B, KIF22, MATN3, PAPSS1, PAPSS2, RAB33B, RMRP, RSPRY1

Gene set: Spondyloepimetaphyseal dysplasia
